Gene list: PMC10459054__F2
Species: Homo sapiens
Database: Harmonizome dataset PFOCR Pathway Figure Associations 2024
Description: Anti-cancer mechanisms of five agents (1) resveratrol induces growth inhibition and apoptosis in colon cancer DLD-1 cells by reducing miRNA-96 expression through MAPK/ERK1/2 signaling pathway activation (Pathway Figure Optical Character Recognition, )
Study: PMC10459054
Link: https://pfocr.wikipathways.org/figures/PMC10459054__F2.html
Set type: pathway
Association: protein-pathway associations extracted from figures in published literature
Measurement: association by literature curation

Genes (7):
- BAX (BCL2 associated X, apoptosis regulator)
- EGFR (epidermal growth factor receptor)
- ERBB3 (erb-b2 receptor tyrosine kinase 3)
- GCNT3 (glucosaminyl (N-acetyl) transferase 3, mucin type)
- MECOM (MDS1 and EVI1 complex locus)
- MTOR (mechanistic target of rapamycin kinase)
- STAT3 (signal transducer and activator of transcription 3)
